Organism: Drosophila melanogaster
Source: Alliance of Genome Resources disease annotations
Further genes annotated only to more specific terms: 375
Evidence codes: IEA electronic annotation

Associated genes (44):
- bbc (bb in a boxcar): implicated, CEA (P{NIG.6016R}unspecified) PMID:20702701; CEA (P{GD1980}unspecified) PMID:20702701
- Cat (Catalase): marker via orthology, IEA based on Cat (Rno)
- CatB (Catalase B): marker via orthology, IEA based on Cat (Rno)
- CG10104 (uncharacterized protein): implicated via orthology, IEA based on Ren (Rno)
- CG13133 (uncharacterized protein): implicated via orthology, IEA based on Hspb1 (Rno)
- CG17134 (uncharacterized protein): implicated via orthology, IEA based on Ren (Rno)
- CG43366 (uncharacterized protein): implicated via orthology, IEA based on SERPINF1 (Hsa)
- CG4461 (uncharacterized protein): implicated via orthology, IEA based on Hspb1 (Rno)
- CG5863 (uncharacterized protein): implicated via orthology, IEA based on Ren (Rno)
- CG7497 (uncharacterized protein): implicated via orthology, IEA based on Ptger2 (Rno) | marker via orthology, IEA based on Ptger1 (Rno), Ptger2 (Rno), Ptger3 (Rno), Ptger4 (Rno)
- crb (crumbs): implicated, CEA (crb<11A22>) PMID:24705015; CEC (crb<11A22>) PMID:24705015; CEA (crb<p13A9>) PMID:31834921
- Dark (Death-associated APAF1-related killer): implicated via orthology, IEA based on Apaf1 (Rno)
- Dcp-1 (Death caspase-1): marker via orthology, IEA based on Casp3 (Rno), Casp7 (Rno)
- Decay (Death executioner caspase related to Apopain/Yama): marker via orthology, IEA based on Casp3 (Rno)
- Drice (Death related ICE-like caspase): marker via orthology, IEA based on Casp3 (Rno)
- Drip (drip): marker via orthology, IEA based on Aqp4 (Rno)
- Dsp1 (Dorsal switch protein 1): implicated via orthology, IEA based on Hmgb1 (Rno)
- Eglp1 (Entomoglyceroporin 1): marker via orthology, IEA based on Aqp4 (Rno)
- Eglp2 (Entomoglyceroporin 2): marker via orthology, IEA based on Aqp4 (Rno)
- Eglp3 (Entomoglyceroporin 3): marker via orthology, IEA based on Aqp4 (Rno)
- Eglp4 (Entomoglyceroporin 4): marker via orthology, IEA based on Aqp4 (Rno)
- Eph (Eph receptor tyrosine kinase): implicated via orthology, IEA based on Epha2 (Rno)
- fh (frataxin): implicated via orthology, IEA based on FXN (Hsa)
- Gprk2 (G protein-coupled receptor kinase 2): marker via orthology, IEA based on Grk1 (Rno)
- Gs1 (Glutamine synthetase 1): marker via orthology, IEA based on Glul (Rno)
- Gs2 (Glutamine synthetase 2): marker via orthology, IEA based on Glul (Rno)
- Ho (Heme oxygenase): marker via orthology, IEA based on Hmox1 (Rno)
- Irk3 (Inwardly rectifying potassium channel 3): marker via orthology, IEA based on Kcnj10 (Rno)
- lic (licorne): implicated via orthology, IEA based on Map2k3 (Rno)
- LRP1 (LDL receptor protein 1): marker via orthology, IEA based on Lrp1 (Rno)
- Mkk4 (MAP kinase kinase 4): marker via orthology, IEA based on Map2k4 (Rno)
- ninaE (neither inactivation nor afterpotential E): implicated, CEA (ninaE<G69D>) PMID:33137101; CEA (P{UAS-ninaE.G69D}unspecified) PMID:22388889; CEA (P{UAS-Rh1<G69D>.Myc}unspecified) PMID:33137101; 2 more
- norpA (no receptor potential A): implicated, CEA (norpA<EE5>) PMID:22328149; CEA (norpA<P41>) PMID:12637747; CEA (norpA<P24>) PMID:22855823; 1 more
- Nos (Nitric oxide synthase): implicated via orthology, IEA based on Nos3 (Rno)
- Opa1 (Optic atrophy 1): marker via orthology, IEA based on Opa1 (Rno)
- Pisd (Phosphatidylserine decarboxylase): implicated, CEA (P{GD9902}unspecified) PMID:20702701; CEA (P{NIG.5991R}unspecified) PMID:20702701
- Ppt1 (Palmitoyl-protein thioesterase 1): implicated, CEA (P{GD3286}unspecified) PMID:20702701; CEA (Ppt1<S77F>) PMID:20702701
- ry (rosy): implicated via orthology, IEA based on Xdh (Rno)
- Sce (Sex combs extra): marker via orthology, IEA based on Rnf2 (Rno)
- Sod2 (Superoxide dismutase 2 (Mn)): implicated via orthology, IEA based on SOD2 (Hsa) | marker via orthology, IEA based on Sod2 (Rno)
- Spn28Dc (Serpin 28Dc): marker via orthology, IEA based on SERPINE1 (Hsa)
- Spn85F (Serpin 85F): implicated via orthology, IEA based on SERPINF1 (Hsa)
- Stat92E (Signal-transducer and activator of transcription protein at 92E): implicated via orthology, IEA based on Stat3 (Rno)
- Uch (Ubiquitin carboxy-terminal hydrolase): marker via orthology, IEA based on Uchl1 (Rno)

Disease: retinal disease
An eye disease that is located in the retina.
Identifier: DOID:5679
Synonyms: retinal diseases; RETINAL DISORDER; RETINAL DISORDERS
Parent terms: is a eye disease
Child terms with annotated genes: bradyopsia (1); Aland Island eye disease (1); bestrophinopathy (3); Bietti crystalline corneoretinal dystrophy (21); cone dystrophy (2); foveal hypoplasia 1 (1); retinal dystrophy with leukodystrophy (1); retinal arterial tortuosity (2); retinal vasculopathy with cerebral leukodystrophy (1); distal arthrogryposis type 5 (2); familial benign fleck retina (1); fundus albipunctatus (3); retinopathy of prematurity (30); Leber congenital amaurosis (31); retinal vascular disease (129); retinitis (2); retinal detachment (6); retinal edema (7); retinal degeneration (266); night blindness (17); Retinal Hemorrhage (2); Microcephaly and Chorioretinopathy (3); Retinal Neoplasms (7); Retinal Dysplasia (1); neovascular inflammatory vitreoretinopathy (5)
